Organism: Saccharomyces cerevisiae S288C
Source: Saccharomyces Genome Database phenotype annotations

Genes whose perturbation gives this phenotype (1):
- SOD2 (superoxide dismutase SOD2): null, classical genetics, nonfermentable carbon source (ethanol), decreased oxygen consumption relative to wild type in the presence of aspirin PMID:18757807

Phenotype: respiratory metabolism: decreased (acetylsalicylic acid)
Parent terms: is a respiratory metabolism: decreased
